Set: brahma complex
Species: Homo sapiens
Database: Harmonizome dataset COMPARTMENTS Text-mining Protein Localization Evidence Scores
Description: A SWI/SNF-type complex that contains the ATPase product of the Drosophila brahma gene, or an ortholog thereof. (Gene Ontology, GO_0035060)
Set type: cellular component
Association: protein-cellular component associations from automated text-mining of biomedical literature
Measurement: association by text-mining

Genes (26):
SMARCA2, TRIM9, SMARCB1, SMARCA4, PHF10, CCND3, ERCC6L, NOTUM, ACTL6A, HDAC1, RUVBL2, BANF1, CDK2, GMNN, KDM1A, CDK6, HDAC3, CYP7A1, HDAC9, GHRL, KAT5, FOXM1, H3-7, H3-3B, H3-3A,
LGALS4
